Disease: immunodeficiency 13
Species: Danio rerio
Database: Alliance of Genome Resources disease annotations
Description: A T cell deficiency characterized by decreased CD4 T-lymphocyte counts that has material basis in heterozygous mutation in the UNC119 gene on chromosome 17q11.2.
Identifier: DOID:0111987
Synonyms: IMD13
Parent terms: is a autosomal dominant disease; is a T cell deficiency
Evidence codes: IEA electronic annotation

Associated genes (2):
- unc119a1 (unc-119 lipid binding chaperone a1): implicated via orthology, IEA based on UNC119 (Hsa)
- unc119a2 (unc-119 lipid binding chaperone a2): implicated via orthology, IEA based on UNC119 (Hsa)
